Organism: Homo sapiens
Source: Enrichr library BioPlex 2017
Set type: proteins that physically interact with the named protein or belong to its complex
Resource: http://bioplex.hms.harvard.edu/

Genes (20):
- TMEM267 (transmembrane protein 267)
- NAPRT (nicotinate phosphoribosyltransferase)
- CD3E (CD3 epsilon subunit of T-cell receptor complex)
- BTNL8 (butyrophilin like 8)
- ST8SIA4 (ST8 alpha-N-acetyl-neuraminide alpha-2,8-sialyltransferase 4)
- LGALS3 (galectin 3)
- SCGB1D4 (secretoglobin family 1D member 4)
- TNF (tumor necrosis factor)
- HLA-DPA1 (major histocompatibility complex, class II, DP alpha 1)
- HLA-DRA (major histocompatibility complex, class II, DR alpha)
- LGALS8 (galectin 8)
- LMAN2L (lectin, mannose binding 2 like)
- GPHA2 (glycoprotein hormone subunit alpha 2)
- SCGB1D1 (secretoglobin family 1D member 1)
- EDNRB (endothelin receptor type B)
- SIAE (sialic acid acetylesterase)
- GPR107 (G protein-coupled receptor 107)
- CCL22 (C-C motif chemokine ligand 22)
- LGALS9 (galectin 9)
- GLRA2 (glycine receptor alpha 2)

Gene list: LNPEP
